Disease: ovary serous adenocarcinoma
Species: Mus musculus
Database: Alliance of Genome Resources disease annotations
Description: An ovary adenocarcinoma that derives from the lining of a cavity that produces a serum-like fluid (a serous cavity).
Identifier: DOID:5744
Synonyms: malignant ovarian serous tumor; ovarian serous adenocarcinoma
Parent terms: is a serous cystadenocarcinoma; is a ovary adenocarcinoma
Evidence codes: IEA electronic annotation

Associated genes (2):
- Bsg (basigin): marker via orthology, IEA based on BSG (Hsa)
- Trp53 (transformation related protein 53): implicated via orthology, IEA based on TP53 (Hsa)
